Organism: Mus musculus
Source: MSigDB 2026.2.Mm, Mammalian Phenotype Ontology

Members (5):
Cntn1, Keap1, Kitl, Trp63, Ttc7

Gene list: MP_ABNORMAL_STOMACH_NON_GLANDULAR_EPITHELIUM_MORPHOLOGY
any structural anomaly of the squamous epithelium that lines the distinct rodent non-glandular region of the stomach, i.e. the forestomach (aka anterior or proximal stomach); in neonatal and adult mice, this epithelium is stratified, fully keratinized, and devoid of gastric glands
Exact source: MP:0000472
